progressive supranuclear palsy
Homo sapiens, Harmonizome dataset DISEASES Text-mining Gene-Disease Association Evidence Scores

A movement disease characterized by serious and progressive problems with control of gait and balance, along with complex eye movement and thinking problems. It involves gradual deterioration and death of specific volumes of the brain. (Human Disease Ontology, DOID_678)

Set type: disease
Association: gene-disease associations from automated text-mining of biomedical literature
Measurement: association by text-mining

Genes (157):
MAPT, CBS, GRN, H1-2, YWHAQ, TARDBP, STX6, RD3, C9orf72, FUS, CHMP2B, MOBP, PORCN, APOE, KANSL1, H1-4, LRRC37A4P, PHF1, IGLON5, CHAT, LRRK2, CRYAB, SMUG1, VCP, TAGLN3,
LRRC37A3, LRRC37A, TH, DCTN1, CRHR1, MAP2, MAP4, SPPL2C, ACHE, DRD2, FXYD3, PSPC1, CRABP2, GSK3A, BCHE, UBA52, SLC18A3, ARPP19, SNCA, ADNP, ATXN2, CSNK1D, FTL, SRSF10, FTH1,
ADAMTS2, UBB, CDK5, GNAL, NTS, SGSH, SAMD9, SNCAIP, SLCO1A2, SFTPC, MMRN1, APP, TGM1, PVALB, EIF2AK3, TRA2B, PANK2, SERPINA2, RPS26, MAPK13, HTT, PSEN1, MAPK1IP1L, PARK7, CDK13,
NGF, H1-5, PCBD1, TGM2, MAP6, GSK3B, TMEM106B, GAN, CTBS, MAOB, PRKN, SMURF2, HTR1A, TPPP, PLAAT4, SLC25A3, SYP, FKBP4, HMOX1, PSMD4, SOD2, TREM2, SLC6A6, KCNC1, NEFH,
ADCY3, ACO2, PTBP2, ACP2, PRNP, COPS2, PNMA2, DPP10, ELANE, AMD1, FBXO7, PANK1, ST13, C1QB, SLC1A1, MYO6, WNT3, NPC1, SQSTM1, GCH1, ANPEP, LRG1, MAPK14, PNMA1, PHF6,
PAF1, CSNK2A1, RNF31, HCRT, TPH1, GFAP, PPP1R1B, MIR96, MIR137, ZFPM1, ATG4C, GPR15, MT3, ALDOA, CNP, TFCP2, DDB2, PDHX, CA4, TAF8, EN1, CHGB, ATP13A2, MBP, BCO1,
OMD, AZU1, NRCAM, CALB1, SNAP23, PITX3, CLDN11
